# regulation of heart looping

Organism: Macaca mulatta
Source: Gene Ontology annotations
Aspect: biological process
Evidence codes: IBA biological aspect of ancestor

Any process that modulates the frequency, rate or extent of heart looping.

Genes annotated directly (1):
- RNF207 (ring finger protein 207): involved in, IBA

Further genes annotated to more specific terms (1):
TBX2

Identifier: GO:1901207
Synonyms: regulation of cardiac looping
Parent terms: is a regulation of morphogenesis of an epithelium
Regulates: regulates heart looping
Child terms with annotated genes: negative regulation of heart looping (1)
